Gene set: HNF4A-19822575-HepG2-human (part 1 of 2)
Species: Homo sapiens
Database: Harmonizome dataset ChEA Transcription Factor Binding Site Profiles
Study: PMID:19822575
Set type: transcription factor binding site profile
Association: gene-transcription factor binding site profile associations from low-throughput or high-throughput transcription factor functional studies
Measurement: association by data aggregation

Genes (6015):
A1BG, A1CF, A2M, AAAS, AADAC, AADACL4, AAK1, AAMDC, AAR2, AASS, AATF, ABAT, ABCA1, ABCA4, ABCA5, ABCA8, ABCA9, ABCB1, ABCB11, ABCB5, ABCB6, ABCC1, ABCC10, ABCC11, ABCC2,
ABCC3, ABCC4, ABCC5, ABCC6, ABCD3, ABCD4, ABCF2, ABCG2, ABCG5, ABHD1, ABHD12, ABHD12B, ABHD14B, ABHD17B, ABHD18, ABHD2, ABHD5, ABHD6, ABI1, ABL1, ABL2, ABLIM1, ABLIM2, ABLIM3, ABRAXAS1,
ABT1, ABTB2, ABTB3, ACAA1, ACAA2, ACACA, ACACB, ACAD11, ACADL, ACADM, ACADS, ACADSB, ACAP2, ACAT2, ACBD5, ACBD6, ACCS, ACE2, ACER3, ACIN1, ACKR2, ACLY, ACMSD, ACO1, ACOT12,
ACOT2, ACOT7, ACOT8, ACOT9, ACOX1, ACOX2, ACOXL, ACP1, ACP2, ACP6, ACSF2, ACSL1, ACSL3, ACSL4, ACSL5, ACSL6, ACSM1, ACSM2A, ACSM2B, ACSM3, ACSM5, ACSM6, ACSS1, ACSS3, ACTB,
ACTG1, ACTMAP, ACTN1, ACTN2, ACTN4, ACTR10, ACTR1A, ACTR3, ACTR6, ACVR1, ACVR1B, ACVR2A, ACVR2B, ACY3, ACYP2, ADAM10, ADAM19, ADAM21, ADAM22, ADAM23, ADAM32, ADAMTS12, ADAMTS14, ADAMTS16, ADAMTS17,
ADAMTS2, ADAMTS4, ADAMTS6, ADAMTS9, ADAMTSL1, ADAMTSL3, ADAP1, ADAP2, ADARB2, ADAT2, ADCK1, ADCK5, ADCY1, ADCY10, ADCY4, ADCY5, ADCY6, ADCY7, ADCY8, ADCY9, ADD1, ADD3, ADGRA3, ADGRD1, ADGRG1,
ADGRG6, ADGRG7, ADGRL2, ADGRV1, ADH4, ADH6, ADI1, ADIG, ADIPOR2, ADK, ADO, ADORA3, ADPRHL1, ADRA1D, ADRB3, ADSS1, AFAP1, AFAP1L1, AFDN, AFF1, AFF3, AFG1L, AFG2A, AFP, AFTPH,
AGAP1, AGBL2, AGBL5, AGER, AGFG2, AGGF1, AGMAT, AGO1, AGO2, AGPAT1, AGPAT2, AGPAT3, AGPAT4, AGPS, AGRN, AGT, AGTR1, AGTRAP, AGXT, AGXT2, AHCTF1, AHCY, AHCYL1, AHCYL2, AHDC1,
AHNAK, AHSG, AIF1, AIFM2, AIFM3, AIG1, AIRIM, AJUBA, AK2, AK3, AK7, AKAP1, AKAP10, AKAP12, AKAP13, AKAP14, AKAP7, AKAP8L, AKAP9, AKIRIN1, AKIRIN2, AKNA, AKNAD1, AKR1A1, AKR1C2,
AKR1C4, AKR1D1, AKT1, AKT2, AKT3, AKTIP, ALAD, ALAS1, ALB, ALCAM, ALDH18A1, ALDH1A1, ALDH1B1, ALDH1L1, ALDH2, ALDH3A1, ALDH3A2, ALDH3B1, ALDH4A1, ALDH5A1, ALDH6A1, ALDH7A1, ALDH8A1, ALDOB, ALG11,
ALG14, ALG8, ALG9, ALK, ALKBH1, ALKBH7, ALKBH8, ALLC, ALMS1, ALOX15, ALOXE3, ALPK2, ALX3, AMACR, AMBP, AMBRA1, AMDHD1, AMDHD2, AMFR, AMIGO2, AMN, AMT, ANAPC2, ANAPC5, ANG,
ANGPTL4, ANK2, ANKFY1, ANKH, ANKHD1, ANKRD1, ANKRD11, ANKRD12, ANKRD13A, ANKRD17, ANKRD27, ANKRD29, ANKRD39, ANKRD44, ANKRD46, ANKRD52, ANKRD55, ANKRD6, ANKS1A, ANKS1B, ANKS4B, ANO6, ANO7, ANO8, ANO9,
ANP32A, ANPEP, ANTXR1, ANXA11, ANXA13, ANXA2, ANXA4, ANXA5, ANXA6, ANXA7, AOC3, AOPEP, AOX1, AP1AR, AP1B1, AP1M1, AP1S3, AP2A2, AP2B1, AP2M1, AP2S1, AP3B1, AP3S1, AP3S2, AP4S1,
AP5S1, AP5Z1, APBA1, APBA2, APBA3, APBB2, APEX2, APLP2, APMAP, APOA1, APOA2, APOA4, APOB, APOBEC3A, APOC3, APOC4, APOH, APOL1, APOL5, APOL6, APOO, APRG1, AQP11, AQP3, AQP4,
AQP7, AQP8, AQR, ARAP1, ARB2A, AREL1, ARFGAP3, ARFGEF2, ARFGEF3, ARFIP1, ARHGAP1, ARHGAP10, ARHGAP12, ARHGAP17, ARHGAP18, ARHGAP21, ARHGAP22, ARHGAP26, ARHGAP27, ARHGAP29, ARHGAP35, ARHGAP39, ARHGAP5, ARHGAP9, ARHGEF1,
ARHGEF10L, ARHGEF12, ARHGEF16, ARHGEF17, ARHGEF2, ARHGEF26, ARHGEF28, ARHGEF3, ARHGEF39, ARID1A, ARID1B, ARID3A, ARID3C, ARID4B, ARID5A, ARID5B, ARK2N, ARL15, ARL4D, ARL5A, ARMC1, ARMC12, ARMC2, ARMC5, ARMH3,
ARNT, ARPC1B, ARPC3, ARPC5, ARRB1, ARRB2, ARRDC2, ARRDC4, ARRDC5, ARSB, ARSG, ART3, ART4, ARVCF, AS3MT, ASAH1, ASAH2, ASAP1, ASAP2, ASAP3, ASB1, ASB13, ASB15, ASB16-AS1, ASB4,
ASB7, ASB9, ASCL1, ASGR1, ASGR2, ASH2L, ASIC1, ASIC2, ASIP, ASL, ASPH, ASPSCR1, ASRGL1, ASS1, ASTE1, ASTN2, ASXL1, ASXL2, ATAD1, ATAD2, ATE1, ATF2, ATF6, ATF6B, ATF7IP,
ATF7IP2, ATG12, ATG13, ATG16L1, ATG2A, ATG4B, ATG4C, ATG5, ATG7, ATL2, ATM, ATOH8, ATOSB, ATOX1, ATP10A, ATP11A, ATP13A1, ATP13A3, ATP1A1, ATP1A2, ATP2A2, ATP2B1, ATP2B2, ATP5MC1, ATP5MC3,
ATP5ME, ATP5MF, ATP5MJ, ATP5MK, ATP5PF, ATP6V0A1, ATP6V0B, ATP6V0D1, ATP6V0D2, ATP6V0E2, ATP6V1B1, ATP6V1D, ATP6V1G1, ATP6V1H, ATP7B, ATP8B1, ATP8B2, ATP9A, ATP9B, ATPAF2, ATPSCKMT, ATRN, ATXN1, ATXN10, ATXN2,
ATXN2L, ATXN7, ATXN7L1, AUNIP, AURKA, AURKAIP1, AURKB, AUTS2, AVIL, AVL9, AVPI1, AVPR1B, AXDND1, AXIN2, AXL, B3GALT1, B3GALT4, B3GLCT, B3GNT2, B3GNT3, B4GALNT2, B4GALNT3, B4GALNT4, B4GALT1, B4GALT4,
B4GALT5, B9D1, BAAT, BABAM2, BACH1, BAD, BAG3, BAG6, BAHCC1, BAIAP2, BAIAP2L2, BANF2, BANP, BARX2, BATF2, BAZ1A, BAZ2B, BBOX1, BBS9, BBX, BCAR3, BCAS1, BCAS3, BCAS4, BCAT1,
BCHE, BCL2, BCL2A1, BCL2L1, BCL2L10, BCL2L11, BCL2L13, BCL2L14, BCL3, BCL6, BCL7C, BCL9, BCL9L, BCLAF1, BCOR, BCR, BDH1, BDH2, BDP1, BECN1, BEST1, BFAR, BFSP2, BHMT, BICC1,
BICD1, BICRA, BICRAL, BID, BIK, BIRC2, BIRC6, BIVM, BKGD, BLCAP, BLM, BLNK, BLTP3B, BLVRA, BLVRB, BMERB1, BMF, BMP2K, BMPER, BMPR1A, BNC2, BNIP3, BNIP5, BOD1, BOD1L1,
BOK, BOLA1, BORCS5, BORCS6, BORCS7, BPHL, BPI, BPIFB2, BPIFB6, BPNT1, BRAF, BRCA1, BRD4, BRD7, BRD8, BRF2, BRINP3, BRIP1, BRMS1, BRMS1L, BRPF3, BSDC1, BSN, BST1, BTBD10,
BTBD16, BTBD9, BTC, BTF3L4, BTN2A3P, BTN3A2, BTN3A3, BTNL3, BTRC, BUB1B, BUB3, BYSL, BZW1, C10orf95, C11orf24, C11ORF48, C11orf52, C11orf58, C11orf65, C12orf42, C12orf43, C17orf75, C18ORF21, C18orf32, C19orf12,
C19orf33, C1GALT1, C1orf105, C1orf115, C1orf159, C1orf174, C1orf198, C1orf21, C1orf210, C1orf53, C1orf54, C1QTNF1, C1QTNF3, C1QTNF6, C1QTNF8, C1S, C2, C21orf91, C2CD2, C2CD3, C2orf42, C2orf76, C3, C4BPB, C4orf17,
C5, C5AR1, C5orf15, C5orf24, C6orf62, C6orf89, C8A, C8B, C8orf58, C9orf153, C9orf50, CA10, CA5A, CAAP1, CAB39, CAB39L, CABCOCO1, CABIN1, CABLES1, CACFD1, CACNA1C, CACNA1D, CACNA1E, CACNA1G, CACNA2D4,
CACNB2, CACNB4, CACNG4, CACYBP, CADM1, CADPS, CADPS2, CALCOCO1, CALCRL, CALD1, CALM2, CALM3, CALML3, CALR3, CAMK1D, CAMK2D, CAMK2G, CAMK2N1, CAMK4, CAMKMT, CAMKV, CAMTA1, CAND1, CAP1, CAP2,
CAPG, CAPN10, CAPN11, CAPN13, CAPN15, CAPN2, CAPN3, CAPN5, CAPN9, CAPRIN2, CAPZB, CARD10, CARD11, CARD14, CARD16, CARD19, CARF, CARHSP1, CARM1, CARMIL3, CARNMT1, CARS2, CASD1, CASK, CASKIN1,
CASKIN2, CASP10, CASP5, CASP9, CASQ1, CASS4, CAST, CASZ1, CAT, CATIP, CATSPER3, CAVIN1, CBARP, CBFA2T2, CBLB, CBLC, CBLN3, CBR4, CBS, CBX4, CCAR1, CCBE1, CCDC102B, CCDC107, CCDC117,
CCDC12, CCDC124, CCDC126, CCDC13, CCDC138, CCDC142, CCDC146, CCDC148, CCDC150, CCDC170, CCDC174, CCDC18, CCDC197, CCDC25, CCDC27, CCDC28A, CCDC33, CCDC34, CCDC38, CCDC43, CCDC47, CCDC50, CCDC59, CCDC60, CCDC68,
CCDC71, CCDC77, CCDC83, CCDC86, CCDC87, CCDC88C, CCDC90B, CCDC92, CCDC93, CCDC97, CCL14, CCL16, CCL19, CCL20, CCM2, CCN2, CCNB1IP1, CCND1, CCND2, CCNI, CCNJL, CCNL1, CCNL2, CCNP, CCNY,
CCNYL1, CCP110, CCPG1, CCR6, CCSER2, CCT3, CCT6B, CCT7, CCT8, CD14, CD160, CD163, CD19, CD248, CD2AP, CD2BP2, CD302, CD36, CD3E, CD4, CD44, CD86, CD8B, CD9, CD99,
CDA, CDC123, CDC14A, CDC14B, CDC25B, CDC34, CDC37L1, CDC40, CDC42BPA, CDC42EP2, CDC42EP4, CDC5L, CDC6, CDCA2, CDCA3, CDCA5, CDH1, CDH18, CDH2, CDH23, CDH4, CDIN1, CDIP1, CDK10, CDK11B,
CDK12, CDK13, CDK14, CDK17, CDK19, CDK3, CDK5, CDK5RAP1, CDK5RAP2, CDK6, CDK8, CDKAL1, CDKL3, CDKL4, CDKL5, CDKN1A, CDKN1B, CDKN2AIP, CDON, CDR2, CDS2, CDYL, CEACAM16, CEACAM18, CEBPA,
CEBPB, CELA3A, CELA3B, CELSR1, CELSR2, CEMIP, CEMIP2, CEMP1, CENPE, CENPL, CENPP, CENPS, CENPT, CEP112, CEP126, CEP128, CEP135, CEP152, CEP162, CEP170, CEP19, CEP250, CEP290, CEP43, CEP68,
CEP83, CEP85, CEP97, CERK, CERKL, CERS2, CERS4, CERS6, CERT1, CES1, CES5A, CETN1, CETP, CFAP126, CFAP20, CFAP210, CFAP298, CFAP299, CFAP43, CFAP61, CFAP69, CFAP70, CFAP91, CFDP1, CFHR4,
CFI, CFLAR, CGA, CGNL1, CHADL, CHAF1A, CHCHD3, CHCHD4, CHCHD5, CHCHD6, CHD1L, CHD2, CHD5, CHD6, CHD7, CHD9, CHDH, CHEK2, CHKA, CHL1, CHLSN, CHMP3, CHMP4A, CHMP4B, CHN2,
CHP1, CHPF, CHPT1, CHRAC1, CHRDL2, CHRNA2, CHRNA4, CHST15, CHST3, CHST5, CHST9, CHUK, CIAO2A, CIAPIN1, CIB4, CIITA, CIMIP6, CIT, CKAP2L, CLASP1, CLASRP, CLCN2, CLCN6, CLCNKB, CLDN1,
CLDN11, CLDN12, CLDN14, CLDN16, CLDN19, CLDN3, CLDN4, CLDN6, CLDN7, CLDN9, CLEC16A, CLHC1, CLIC4, CLIP1, CLIP2, CLK4, CLMN, CLNS1A, CLOCK, CLPB, CLPTM1, CLPX, CLRN3, CLSPN, CLSTN1,
CLTA, CLTC, CLTCL1, CLU, CLUH, CLVS1, CLVS2, CLYBL, CMC1, CMIP, CMKLR1, CMPK1, CMTM4, CMTM8, CMTR2, CMYA5, CNDP1, CNEP1R1, CNGB1, CNIH1, CNIH3, CNIH4, CNKSR3, CNNM1, CNNM2,
CNNM3, CNOT1, CNOT10, CNOT11, CNOT12, CNOT2, CNOT6, CNOT9, CNPY3, CNRIP1, CNST, CNTN5, CNTNAP2, CNTNAP4, COA1, COA3, COA4, COA6, COA7, COASY, COBL, COBLL1, COG1, COG2, COG3,
COG5, COG7, COL13A1, COL16A1, COL18A1, COL26A1, COL27A1, COL4A3, COL4A4, COL4A6, COL5A2, COL9A3, COLEC11, COLEC12, COMMD2, COMMD7, COMP, COMT, COMTD1, COP1, COPA, COPE, COPS2, COPS4, COPS7A,
COPS8, COQ5, COQ7, COQ8A, COQ8B, CORIN, CORO1C, CORO2A, CORO7, COX11, COX16, COX17, COX19, COX6C, COX7B2, COX7C, CP, CPAP, CPB2, CPD, CPE, CPEB3, CPEB4, CPLX1, CPLX2,
CPM, CPN1, CPN2, CPNE4, CPNE5, CPNE6, CPNE7, CPNE8, CPQ, CPS1, CPT1A, CPT2, CPVL, CPXM2, CR1, CRACD, CRACDL, CRADD, CREB3L2, CREB3L3, CREBL2, CREBZF, CREM, CRIM1, CRK,
CRKL, CRLF1, CRLS1, CRTC1, CRTC2, CRTC3, CRY2, CRYAA, CRYAB, CRYBG2, CRYGC, CRYL1, CRYM, CRYZ, CRYZL1, CS, CSAD, CSDE1, CSE1L, CSF1R, CSF3R, CSK, CSMD1, CSMD2, CSNK1A1,
CSNK1D, CSNK1G1, CSNK2A1, CSNK2B, CSPP1, CSRNP2, CSRNP3, CSRP1, CST5, CSTB, CSTPP1, CTCFL, CTDNEP1, CTDP1, CTDSP1, CTDSP2, CTDSPL, CTIF, CTNNA1, CTNNA3, CTNNB1, CTNNBIP1, CTNNBL1, CTNND1, CTNND2,
CTR9, CTSB, CTSH, CTSO, CTSZ, CTTNBP2, CTU1, CUEDC1, CUEDC2, CUL2, CUL4A, CUL4B, CUL7, CUTC, CUX1, CWC15, CWC25, CWF19L1, CWF19L2, CX3CL1, CXADR, CXCL16, CXCL17, CXCL2, CXCL5,
CXXC4, CXXC5, CYB561, CYB561A3, CYB5A, CYB5B, CYB5R3, CYCS, CYFIP2, CYGB, CYP17A1, CYP19A1, CYP1A1, CYP1B1, CYP27A1, CYP2C18, CYP2E1, CYP2J2, CYP39A1, CYP3A4, CYP3A43, CYP3A5, CYP3A7, CYP4A11, CYP4F11,
CYP4F12, CYP4F22, CYP4F3, CYP7A1, CYP8B1, CYREN, CYRIA, CYRIB, CYSTM1, CYTH1, D2HGDH, DAAM1, DAB1, DAB2, DAB2IP, DACH2, DACT2, DAD1, DAG1, DAGLA, DAGLB, DAO, DAP, DAPK1, DAZAP1,
DBP, DBR1, DCAF1, DCAF11, DCAF17, DCAF7, DCAF8, DCAKD, DCBLD1, DCBLD2, DCDC2, DCK, DCLK2, DCLRE1C, DCP1B, DCP2, DCTD, DCTN2, DCTPP1, DCUN1D1, DCUN1D3, DCXR, DDAH1, DDB1, DDB2,
DDC, DDI2, DDIT4, DDR2, DDX10, DDX18, DDX19A, DDX19B, DDX23, DDX28, DDX31, DDX39A, DDX42, DDX46, DDX54, DDX56, DDX6, DEAF1, DECR2, DEF6, DENND10, DENND11, DENND1A, DENND1B, DENND1C,
DENND2A, DENND2B, DENND3, DENND4A, DENND4B, DENND5B, DENR, DEPDC1B, DEPDC5, DEPDC7, DEPTOR, DERA, DEXI, DFFA, DGAT1, DGAT2, DGKD, DGLUCY, DHCR24, DHCR7, DHFR, DHODH, DHPS, DHRS1, DHRS2,
DHRS3, DHRS4, DHRS7B, DHRSX, DHX16, DHX30, DHX33, DHX34, DHX35, DHX57, DHX8, DIAPH1, DIAPH3, DIDO1, DIO1, DIP2B, DIP2C, DIPK1A, DIS3L2, DISC1, DISP1, DIXDC1, DKK1, DKK3, DKK4,
DLC1, DLG1, DLG2, DLG4, DLG5, DLGAP1, DLGAP4, DLST, DLX2, DMAP1, DMD, DMGDH, DMXL1, DMXL2, DNAAF10, DNAAF2, DNAAF4, DNAAF5, DNAAF9, DNAH1, DNAH11, DNAH12, DNAH14, DNAH8, DNAI1,
DNAJA1, DNAJB12, DNAJC11, DNAJC12, DNAJC14, DNAJC15, DNAJC17, DNAJC2, DNAJC22, DNAJC6, DNAJC7, DNAJC8, DNAJC9, DNASE1L3, DNM2, DNM3, DNMBP, DNMT3A, DNMT3B, DNPEP, DNPH1, DNTT, DNTTIP1, DNTTIP2, DOCK1,
DOCK3, DOCK4, DOCK5, DOCK6, DOCK7, DOK4, DOK5, DOK6, DOLPP1, DOP1B, DOT1L, DPAGT1, DPF3, DPH2, DPH5, DPM1, DPP10, DPP3, DPP4, DPP6, DPYD, DPYSL2, DPYSL4, DPYSL5, DRAM2,
DRC10, DRC11, DRC2, DRC7, DRC8, DRC9, DRG1, DRG2, DSCAML1, DSG2, DSG4, DSP, DST, DSTN, DSTYK, DTD1, DTL, DTNB, DTNBP1, DTX4, DUS2, DUSP1, DUSP10, DUSP11, DUSP13B,
DUSP14, DUSP16, DUSP19, DUSP3, DUSP6, DUSP9, DVL2, DXO, DYM, DYNC1I2, DYNC1LI2, DYNC2I1, DYNC2I2, DYNC2LI1, DYNLRB1, DYRK1A, DYSF, DZANK1, E2F2, E2F3, E2F5, EAPP, EARS2, EBF3, ECD,
ECE1, ECHDC1, ECHDC2, ECHDC3, ECHS1, ECI2, ECPAS, ECT2L, EDAR, EDARADD, EDC3, EDEM1, EDEM2, EDIL3, EDN1, EEA1, EEF1E1, EEF2K, EEFSEC, EEPD1, EFCAB11, EFCAB12, EFCAB13, EFHD2, EFL1,
EFNA1, EFTUD2, EGF, EGFLAM, EGFR, EGLN1, EGLN2, EHBP1, EHD1, EHD4, EHHADH, EHMT1, EHMT2, EIF1AD, EIF2AK1, EIF2AK3, EIF2AK4, EIF2B3, EIF2B4, EIF2S2, EIF3A, EIF3D, EIF3F, EIF3L, EIF4A2,
EIF4A3, EIF4B, EIF4EBP2, EIF4G3, EIF5B, EIF6, EIPR1, ELAPOR1, ELAVL3, ELF2, ELF5, ELK3, ELK4, ELL, ELL2, ELMO1, ELMO2, ELMOD2, ELMOD3, ELOC, ELOVL2, ELOVL5, ELOVL6, ELP1, ELP2,
ELP3, ELP6, EMC1, EMC4, EMC7, EMC9, EMID1, EML1, EML4, EMP2, EMSY, ENC1, ENDOD1, ENKUR, ENOX2, ENPP1, ENPP2, ENPP6, ENPP7, ENTPD1, ENTPD2, ENTPD5, ENTPD6, ENTPD7, EP300,
EPAS1, EPB41, EPB41L1, EPB41L2, EPB41L4B, EPB41L5, EPDR1, EPHA1, EPHA2, EPHB2, EPHB4, EPHX1, EPHX2, EPHX4, EPN1, EPN3, EPO, EPOP, EPS15, EPS8, EPS8L2, EPS8L3, ERBB3, ERBB4, ERC1,
ERCC2, ERCC5, ERCC6L2, ERG, ERG28, ERGIC1, ERGIC2, ERH, ERI2, ERI3, ERICH1, ERICH3, ERICH5, ERLEC1, ERLIN1, ERMARD, ERMP1, ERN1, ERN2, ERO1A, ERRFI1, ESD, ESF1, ESPL1, ESPN,
ESR1, ESRP2, ESRRA, ETFA, ETFB, ETFBKMT, ETFDH, ETHE1, ETNK2, ETNPPL, ETS2, ETV4, ETV6, EVA1A, EVA1C, EVC, EVI5, EVI5L, EVPL, EXO1, EXOC1, EXOC3L4, EXOC4, EXOC5, EXOC6,
EXOC6B, EXOSC1, EXOSC4, EXOSC9, EXT1, EXT2, EXTL3, EYA2, EYA3, EZH1, EZR, F10, F11, F11R, F13B, F2, F5, F7, FAABTP, FABP1, FADD, FAF1, FAH, FAM107B, FAM110B,
FAM114A1, FAM114A2, FAM117A, FAM120A, FAM120B, FAM135B, FAM13A, FAM13C, FAM151B, FAM161B, FAM168A, FAM169A, FAM171A1, FAM174B, FAM177A1, FAM184A, FAM193A, FAM194C, FAM20A, FAM20B, FAM20C, FAM222A, FAM234B, FAM32A, FAM3B,
FAM3C, FAM50B, FAM53B, FAM76A, FAM76B, FAM8A1, FAM91A1, FANCA, FANCC, FANCD2, FANCF, FANK1, FARP1, FARP2, FARS2, FASN, FASTKD1, FASTKD2, FAT3, FAXDC2, FBLIM1, FBLN1, FBLN5, FBLN7, FBN3,
FBP1, FBXL12, FBXL13, FBXL17, FBXL19, FBXL4, FBXL9P, FBXO11, FBXO15, FBXO31, FBXO33, FBXO38, FBXO41, FBXO42, FBXO43, FBXO6, FBXW10, FBXW11, FBXW2, FCER1G, FCHO1, FCHO2, FCHSD2, FDXR, FEM1A,
FEM1B, FEM1C, FER1L5, FER1L6, FERMT1, FERMT2, FERRY3, FETUB, FGA, FGB, FGD2, FGD4, FGF19, FGF3, FGFR2, FGFR3, FGFR4, FGG, FGGY, FGL1, FGR, FH, FHAD1, FHIT, FHL2,
FHL3, FHOD3, FIBCD1, FIBP, FIGN, FILIP1L, FIP1L1, FITM1, FKBP14, FKBP15, FKBP1A, FKBP5, FKBP6, FKBP7, FLNB, FLNC, FLRT2, FLT3, FLVCR2, FLYWCH2, FMC1, FMN1, FMNL2, FMO5, FN1,
FN3K, FNBP1, FNBP1L, FNDC3A, FNDC3B, FNIP1, FNIP2, FOCAD, FOSL2, FOXA1, FOXA2, FOXA3, FOXD2, FOXG1, FOXJ3, FOXK2, FOXN2, FOXN3, FOXN4, FOXO1, FOXO3, FOXP1, FOXP4, FOXQ1, FOXRED2,
FRA10AC1, FRAS1, FREM1, FRG2C, FRK, FRMD3, FRMD4A, FRMD4B, FRMD7, FRMD8, FRRS1, FRRS1L, FRY, FRYL, FSAF1, FSD2, FSIP1, FST, FTCD, FTH1, FTL, FTO, FTSJ3, FUBP3, FUOM,
FURIN, FUT5, FUT6, FUT9, FXN, FYB2, FYN, FYTTD1, FZD5, G6PC1, GAB1, GAB2, GABBR2, GABPB1, GABRB2, GABRR3, GAL3ST1, GAL3ST2, GAL3ST3, GALC, GALE, GALK1, GALK2, GALM, GALNT10,
GALNT11, GALNT13, GALNT17, GALNT18, GALNT2, GALNTL6, GAMT, GANAB, GANC, GAP43, GAPVD1, GAREM1, GARIN2, GARNL3, GAS2, GAS2L3, GATA4, GATA6, GATAD1, GATAD2A, GATB, GATM, GBE1, GBP6, GC,
GCC2, GCLC, GCM1, GCNT1, GCNT2, GDA, GDAP1L1, GDE1, GDF15, GDF9, GDI2, GDNF, GDPD4, GDPD5, GEMIN6, GEN1, GET1, GFM1, GFM2, GFOD1, GFOD2, GFRA3, GFRA4, GGA2, GGA3,
GGCX, GGH, GGT1, GGT6, GGT7, GHITM, GHR, GIGYF2, GIMAP5, GIN1, GINS3, GIP, GIPC2, GIT2, GJA9, GJB1, GK5, GLB1, GLB1L3, GLCE, GLDC, GLG1, GLI2, GLI4, GLIS3,
GLO1, GLRX, GLRX2, GLRX5, GLS, GLT1D1, GLT8D1, GLTP, GLUD1, GLYATL1, GLYCTK, GLYR1, GM2A, GMCL1, GMDS, GMEB2, GMFB, GMNN, GMPPA, GNA11, GNA12, GNA13, GNA14, GNAI1, GNAI3,
GNAL, GNAO1, GNAQ, GNAT1, GNAT2, GNB1, GNB1L, GNB5, GNG12, GNG4, GNG5, GNG7, GNL1, GNRH1, GOLGA1, GOLGA3, GOLGA4, GOLGA5, GOLGA7B, GOLGA8B, GOLGB1, GOLIM4, GOLM1, GOLM2, GOLPH3L,
GORASP2, GOSR2, GOT1, GOT2, GP2, GPAT3, GPATCH1, GPATCH2, GPATCH3, GPATCH8, GPBP1L1, GPC3, GPC5, GPC6, GPD1, GPER1, GPHN, GPKOW, GPN2, GPR107, GPR108, GPR157, GPR158, GPR160, GPR161,
GPR171, GPR20, GPR35, GPR37, GPR39, GPRC5C, GPT, GPX2, GRAMD1A, GRAMD2A, GRAMD4, GRB10, GRB14, GRB2, GREB1, GRHL1, GRHL2, GRID1, GRID2, GRIK1, GRIK2, GRIK4, GRIN2A, GRIN2B, GRIN2C,
GRIN2D, GRK3, GRK4, GRK5, GRM3, GRM8, GRN, GRPEL2, GSAP, GSDMB, GSDMD, GSDME, GSE1, GSK3A, GSK3B, GSN, GSPT1, GSR, GSS, GSTA1, GSTA2, GSTCD, GSTO1, GSTO2, GSTP1,
GSTT1, GSX1, GSX2, GTF2E2, GTF2F1, GTF2F2, GTF2H5, GTF2I, GTF2IRD1, GTF3C2, GTF3C3, GTF3C5, GTPBP1, GTPBP10, GTPBP2, GTPBP4, GTSF1L, GUCA1A, GUCA1B, GUCD1, GUSB, GXYLT2, H1-0, H1-10, H1-2,
H2AX, H2BC11, H2BC3, H2BC4, H3-3B, H3C4, H3C7, H4C3, H4C8, H6PD, HAAO, HABP2, HABP4, HACD2, HACD3, HACE1, HACL1, HADHB, HAGH, HAL, HAO2, HAPSTR1, HARS1, HAUS4, HBP1,
HBS1L, HCAR3, HCG27, HCN3, HDAC1, HDAC11, HDAC4, HDAC5, HDAC8, HDC, HDDC2, HDHD3, HDLBP, HEATR4, HEATR5A, HECTD1, HECTD4, HECW1, HEG1, HELZ, HEPACAM, HEPACAM2, HERC3, HERPUD1, HES4,
HES6, HEXIM1, HEXIM2, HGD, HHAT, HHIPL1, HHIPL2, HIBADH, HIBCH, HIF1A, HIKESHI, HINT1, HIPK1, HIPK2, HIRA, HIVEP1, HIVEP2, HJV, HK2, HKDC1, HLCS, HLF, HLTF, HM13, HMG20A,
HMGA2, HMGCL, HMGCR, HMGCS1, HMGCS2, HMGN2, HMGN4, HMOX1, HNF1A, HNF1B, HNF4A, HNMT, HNRNPDL, HNRNPF, HNRNPK, HNRNPL, HNRNPLL, HNRNPR, HOGA1, HOMER1, HOMER2, HOOK3, HOXA3, HOXB13, HOXC10,
HP, HPCAL1, HPD, HPN, HPR, HPS1, HPS4, HPS5, HPSE, HRCT1, HRG, HS2ST1, HS6ST1, HSD17B11, HSD17B13, HSD17B2, HSD17B4, HSDL1, HSDL2, HSF2BP, HSP90B1, HSPA12A, HSPA1L, HSPA4, HSPA5,
HSPD1, HSPG2, HSPH1, HTATIP2, HTR3B, HTR4, HTRA2, HTT, HUNK, HUS1, HVCN1, HYAL1, HYAL2, HYCC2, ICA1, ICA1L, ICAM1, ICE1, ICMT, ICOSLG, ID1, ID2, ID3, IDH1, IDH3B,
IDNK, IDUA, IER5L, IFFO1, IFI35, IFIT1B, IFIT3, IFIT5, IFNAR2, IFNGR1, IFNGR2, IFNLR1, IFRD1, IFRD2, IFT122, IFT140, IFT172, IFT20, IFT46, IFT52, IFT54, IFT70A, IFT70B, IFT80, IFT88,
IGF1, IGF1R, IGF2BP1, IGF2BP2, IGF2BP2-AS1, IGF2BP3, IGF2R, IGFBP1, IGFBP2, IGFBP6, IGFLR1, IGSF1, IGSF21, IKBIP, IKZF4, IL11RA, IL13RA1, IL15RA, IL17F, IL17RE, IL1A, IL1B, IL1R1, IL1R2, IL1RAP,
IL1RAPL1, IL1RN, IL20RB, IL22RA1, IL23R, IL27, IL31RA, IL32, IL33, IL4R, IL6R, IL6ST, IL7, ILF3, ILRUN, IMMP2L, IMMT, IMP3, IMPA1, IMPA2, IMPG1, INAVA, INCA1, INCENP, INF2,
ING2, ING3, ING4, INHBC, INHBE, INKA2, INO80, INO80B, INO80C, INO80D, INPP1, INPP4A, INPP5A, INPP5B, INPP5D, INPP5F, INSC, INSIG2, INSR, INTS1, INTS14, INTS3, INTS4, INTS9, INVS,
IP6K1, IPMK, IPO11, IPO4, IPO9, IPPK, IQCN, IQGAP1, IQGAP2, IQSEC1, IRAK2, IREB2, IRF2, IRF2BP2, IRF2BPL, IRF3, IRF5, IRF6, IRS1, ISL2, ISM1, ISM2, ISOC1, ISOC2, ISY1,
ITCH, ITGA10, ITGA11, ITGA2, ITGA6, ITGAD, ITGAE, ITGAV, ITGB1, ITGB1BP1, ITGB2, ITGB3, ITGB3BP, ITGB4, ITGB5, ITGBL1, ITIH2, ITIH3, ITM2B, ITPA, ITPK1, ITPR1, ITPR2, ITPRID2, ITPRIPL1,
ITPRIPL2, IVD, IWS1, IYD, JADE1, JADE3, JAG1, JAK1, JAKMIP2, JAML, JARID2, JDP2, JMJD1C, JMJD8, JOSD1, JOSD2, JRK, JUP, KALRN, KANK1, KANK4, KANSL1L, KANSL3, KAT14, KAT6A,
KAT6B, KAT7, KATNAL1, KATNAL2, KATNB1, KATNIP, KAZALD1, KBTBD12, KBTBD4, KBTBD6, KBTBD7, KCMF1, KCNAB1, KCNAB2, KCNB1, KCNC1, KCNC3, KCND3, KCNE1, KCNE3, KCNH6, KCNH7, KCNIP4, KCNK15, KCNMA1,
KCNN3, KCNQ1, KCNQ4, KCNT2, KCNV2, KCTD1, KCTD10, KCTD15, KCTD17, KCTD20, KCTD21, KCTD5, KDELR2, KDM1A, KDM1B, KDM2A, KDM2B, KDM3A, KDM4C, KDM5A, KDM6A, KDM6B, KDM8, KHDC4, KHDRBS3,
KHK, KHNYN, KIAA0232, KIAA0319L, KIAA0825, KIAA1217, KIAA1549, KIAA1755, KIAA1958, KIAA2013, KIDINS220, KIF13A, KIF16B, KIF17, KIF18A, KIF1B, KIF20B, KIF21A, KIF21B, KIF24, KIF25, KIF26B, KIF27, KIF3B, KIF4B,
KIF5A, KIF5B, KIF6, KIFC1, KIFC3, KIN, KIRREL3, KITLG, KIZ, KL, KLB, KLF12, KLF3, KLF6, KLHDC1, KLHDC10, KLHDC2, KLHDC7A, KLHL18, KLHL2, KLHL20, KLHL21, KLHL23, KLHL25, KLHL27,
KLHL28, KLHL3, KLHL35, KLHL38, KLHL5, KLHL6, KLHL8, KMT2C, KMT5A, KNG1, KNL1, KNOP1, KPNA2, KPNA3, KPNB1, KRAS, KRCC1, KREMEN1, KRR1, KRT18, KRT8, KRTAP3-2, KRTAP3-3, KRTAP5-11, KRTAP5-7,
KRTCAP2, KRTDAP, KSR2, KTN1, KYAT1, KYAT3, KYNU, L1TD1, L2HGDH, L3MBTL1, L3MBTL2, L3MBTL3, L3MBTL4, LACTB2, LAD1, LAG3, LAMA2, LAMA3, LAMA5, LAMB1, LAMB2, LAMB4, LAMC1, LAMP1, LAMTOR1,
LAMTOR5, LAPTM4A, LAPTM4B, LARGE1, LARP1, LARP1B, LARP4, LARS1, LARS2, LAS1L, LASP1, LAT2, LATS2, LBP, LBX2, LCA5, LCE2D, LCK, LCLAT1, LCMT1, LCN12, LCOR, LCP1, LDAH, LDB2,
LDB3, LDHA, LDHD, LDLR, LDLRAD1, LDLRAD4, LDLRAP1, LEKR1, LEMD2, LEPR, LEPROTL1, LETM1, LGALS3, LGALS4, LGALS8, LGI1, LGR4, LGR5, LGR6, LHFPL2, LHFPL6, LHPP, LHX4, LIAS, LIFR,
LIMA1, LIMD1, LIME1, LIMK2, LIN28B, LIN52, LIN54, LIN7A, LINC00518, LINC02913, LINC03124, LINS1, LIPA, LIPC, LIPE, LITAF, LIX1, LMAN2, LMBR1, LMBRD1, LMBRD2, LMNA, LMNB1, LMNTD1, LMO7,
LMTK2, LMX1A, LNP1, LNX1, LOC392145, LOC401052, LOX, LOXL4, LPAL2, LPCAT1, LPCAT3, LPGAT1, LPIN1, LPIN2, LPIN3, LPP, LPXN, LRBA, LRCH1, LRCH3, LRFN3, LRFN5, LRIF1, LRIG1, LRIG2,
LRIG3, LRMDA, LRP1, LRP10, LRP11, LRP1B, LRP4, LRP5, LRPPRC, LRR1, LRRC1, LRRC2, LRRC20, LRRC27, LRRC28, LRRC3, LRRC40, LRRC41, LRRC43, LRRC47, LRRC61, LRRC69, LRRC74A, LRRC75A, LRRC8A,
LRRC8B, LRRC8D, LRRC8E, LRRFIP1, LRRFIP2, LRRK1, LRRTM4, LRSAM1, LSAMP, LSG1, LSM1, LSM14A, LSM14B, LSM2, LSM4, LSM5, LSM7, LTBP1, LTBP2, LTBP3, LTBP4, LTK, LTO1, LTV1, LUC7L3,
LURAP1, LURAP1L, LUZP1, LY6E, LY75, LY96, LYPD6, LYRM4, LYSMD1, LYZ, LYZL2, LZIC, LZTS3, M1AP, MAB21L3, MACC1, MACF1, MACO1, MACROD2, MACROH2A2, MAD1L1, MAF, MAFF, MAFK, MAGI1,
MAGI2, MAGI3, MAGOH, MAGT1, MAIP1, MAL2, MALSU1, MAMDC2, MAML1, MAML2, MAML3, MAN1A1, MAN2B1, MAN2C1, MANBA, MANBAL, MANEA, MANSC1, MAOA, MAOB, MAP2K3, MAP2K5, MAP2K6, MAP3K11, MAP3K14,
MAP3K19, MAP3K7, MAP3K7CL, MAP3K8, MAP4, MAP4K3, MAP4K4, MAP6, MAP7D2, MAPK1, MAPK10, MAPK13, MAPK14, MAPK8, MAPK9, MAPKAP1, MAPKBP1, MAPRE1, MAPRE2, MAPRE3, MAPT, MARF1, MARK2, MARK3, MARK4,
MARVELD2, MASP1, MASP2, MAST1, MAST2, MAST3, MAST4, MAT1A, MATCAP2, MATN3, MAX, MB21D2, MBD1, MBD3, MBL2, MBNL1, MBNL2, MBNL3, MBOAT1, MBP, MBTPS2, MC1R, MCF2L, MCL1, MCM10,
MCM3, MCM5, MCM6, MCM8, MCM9, MCPH1, MCTP1, MCU, MCUB, MCUR1, MDM4, MDN1, ME1, ME2, ME3, MEA1, MECOM, MECP2, MED1, MED11, MED12L, MED13L, MED15, MED18, MED19,
MED23, MED24, MED4, MED8, MEF2A, MEF2D, MEGF11, MEGF6, MEGF9, MEI1, MEIOB, MEIS1, MEIS2, MEMO1, MEOX1, MEP1A, MEP1B, MERTK, MET, METAP1D, METTL15, METTL17, METTL21A, METTL24, METTL27,
METTL3, METTL8, METTL9, MEX3A, MFHAS1, MFN2, MFSD11, MFSD12, MGAT1, MGAT4A, MGAT5, MGAT5B, MGME1, MGMT, MGRN1, MGST2, MIA2, MIA3, MICAL2, MICAL3, MICOS10, MICOS13, MICU1, MICU2, MICU3,
MIDEAS, MIDN, MIEF1, MIEN1, MIER1, MIGA1, MIGA2, MIIP, MIMS2, MINDY1, MINDY2, MINDY3, MINK1, MINPP1, MIPEP, MIPOL1, MIR1915HG, MIR22HG, MIR99AHG, MISO1, MITD1, MIX23, MIXL1, MLANA, MLEC,
MLF2, MLH3, MLIP, MLKL, MLLT1, MLLT10, MLLT3, MLLT6, MLN, MLXIP, MLXIPL, MMADHC, MMD, MMP11, MMP15, MMP17, MMP20, MMP9, MMS19, MMS22L, MNAT1, MND1, MNS1, MOB1A, MOB3A,
MOB3B, MOCS1, MOCS2, MOGAT1, MOGAT2, MOGAT3, MOGS, MON1A, MON2, MORC1, MORC4, MORF4L1, MORN1, MORN5, MOV10, MOV10L1, MPC1, MPC2, MPDU1, MPDZ, MPHOSPH10, MPI, MPL, MPP1, MPP3,
MPPE1, MPPED1, MPPED2, MPRIP, MPV17L, MPZL1, MR1, MRAP, MRAS, MRE11, MRGPRF, MROH7, MROH8, MRPL1, MRPL11, MRPL12, MRPL13, MRPL14, MRPL16, MRPL18, MRPL19, MRPL21, MRPL23, MRPL24, MRPL27,
MRPL3, MRPL33, MRPL4, MRPL42, MRPL43, MRPL44, MRPL46, MRPL47, MRPL48, MRPL52, MRPL53, MRPL57, MRPL58, MRPS10, MRPS15, MRPS18A, MRPS18C, MRPS2, MRPS21, MRPS22, MRPS23, MRPS27, MRPS28, MRPS30, MRPS31
